Gene list: Delayed Puberty
Species: Homo sapiens
Database: Enrichr library DisGeNET
Set type: genes associated with a disease
Resource: https://www.disgenet.org

Genes (129):
- ALDOA (aldolase, fructose-bisphosphate A)
- ANOS1 (anosmin 1)
- ATM (ATM serine/threonine kinase)
- BMP15 (bone morphogenetic protein 15)
- BSCL2 (BSCL2 lipid droplet biogenesis associated, seipin)
- CCDC141 (coiled-coil domain containing 141)
- CDON (cell adhesion associated, oncogene regulated)
- CHD7 (chromodomain helicase DNA binding protein 7)
- COL7A1 (collagen type VII alpha 1 chain)
- CRH (corticotropin releasing hormone)
- CTNS (cystinosin, lysosomal cystine transporter)
- CUL4B (cullin 4B)
- CYB5A (cytochrome b5 type A)
- CYP11A1 (cytochrome P450 family 11 subfamily A member 1)
- CYP17A1 (cytochrome P450 family 17 subfamily A member 1)
- DMRT3 (doublesex and mab-3 related transcription factor 3)
- DUSP6 (dual specificity phosphatase 6)
- EIF2S3 (eukaryotic translation initiation factor 2 subunit gamma)
- ENTPD1 (ectonucleoside triphosphate diphosphohydrolase 1)
- FEZF1 (FEZ family zinc finger 1)
- FGD1 (FYVE, RhoGEF and PH domain containing 1)
- FGF17 (fibroblast growth factor 17)
- FGF8 (fibroblast growth factor 8)
- FGFR1 (fibroblast growth factor receptor 1)
- FLRT3 (fibronectin leucine rich transmembrane protein 3)
- FSHR (follicle stimulating hormone receptor)
- G6PC1 (glucose-6-phosphatase catalytic subunit 1)
- GATA1 (GATA binding protein 1)
- GATA4 (GATA binding protein 4)
- GBA1 (glucosylceramidase beta 1)
- GHR (growth hormone receptor)
- GLA (galactosidase alpha)
- GMNN (geminin DNA replication inhibitor)
- GNRH1 (gonadotropin releasing hormone 1)
- GNRHR (gonadotropin releasing hormone receptor)
- GPR161 (G protein-coupled receptor 161)
- HBB (hemoglobin subunit beta)
- HERC2 (HECT and RLD domain containing E3 ubiquitin protein ligase 2)
- HESX1 (HESX homeobox 1)
- HS6ST1 (heparan sulfate 6-O-sulfotransferase 1)
- HSD3B2 (hydroxy-delta-5-steroid dehydrogenase, 3 beta- and steroid delta-isomerase 2)
- IGFALS (insulin like growth factor binding protein acid labile subunit)
- IL17RD (interleukin 17 receptor D)
- INSR (insulin receptor)
- KISS1 (KiSS-1 metastasis suppressor)
- KISS1R (KISS1 receptor)
- LAS1L (LAS1 like ribosome biogenesis factor)
- LEPR (leptin receptor)
- LHB (luteinizing hormone subunit beta)
- LHX4 (LIM homeobox 4)
- LMNA (lamin A/C)
- MAGEL2 (MAGE family member L2)
- MAP3K1 (mitogen-activated protein kinase kinase kinase 1)
- MKRN3 (makorin ring finger protein 3)
- MKRN3-AS1 (MKRN3 antisense RNA 1)
- MMP1 (matrix metallopeptidase 1)
- MSMO1 (methylsterol monooxygenase 1)
- NDN (necdin, MAGE family member)
- NPAP1 (nuclear pore associated protein 1)
- NR0B1 (nuclear receptor subfamily 0 group B member 1)
- NR5A1 (nuclear receptor subfamily 5 group A member 1)
- NSMF (NMDA receptor synaptonuclear signaling and neuronal migration factor)
- NUP107 (nucleoporin 107)
- PHF6 (PHD finger protein 6)
- PNPLA6 (patatin like domain 6, lysophospholipase)
- POF1B (POF1B actin binding protein)
- POLR3A (RNA polymerase III subunit A)
- POLR3B (RNA polymerase III subunit B)
- POR (cytochrome p450 oxidoreductase)
- PPP1R15B (protein phosphatase 1 regulatory subunit 15B)
- PROK2 (prokineticin 2)
- PROKR2 (prokineticin receptor 2)
- PSMC3IP (PSMC3 interacting protein)
- PTPN11 (protein tyrosine phosphatase non-receptor type 11)
- PUS1 (pseudouridine synthase 1)
- PWAR1 (Prader Willi/Angelman region RNA 1)
- PWRN1 (Prader-Willi region non-protein coding RNA 1)
- RAB18 (RAB18, member RAS oncogene family)
- RAB3GAP1 (RAB3 GTPase activating protein catalytic subunit 1)
- RAB3GAP2 (RAB3 GTPase activating non-catalytic protein subunit 2)
- RBM28 (RNA binding motif protein 28)
- ROBO1 (roundabout guidance receptor 1)
- RPL11 (ribosomal protein L11)
- RPL15 (ribosomal protein L15)
- RPL18 (ribosomal protein L18)
- RPL26 (ribosomal protein L26)
- RPL27 (ribosomal protein L27)
- RPL35 (ribosomal protein L35)
- RPL35A (ribosomal protein L35a)
- RPL5 (ribosomal protein L5)
- RPS10 (ribosomal protein S10)
- RPS17 (ribosomal protein S17)
- RPS19 (ribosomal protein S19)
- RPS24 (ribosomal protein S24)
- RPS26 (ribosomal protein S26)
- RPS27 (ribosomal protein S27)
- RPS28 (ribosomal protein S28)
- RPS29 (ribosomal protein S29)
- RPS7 (ribosomal protein S7)
- SCARB2 (scavenger receptor class B member 2)
- SEMA3A (semaphorin 3A)
- SEMA3E (semaphorin 3E)
- SLC29A3 (solute carrier family 29 member 3)
- SLC37A4 (solute carrier family 37 member 4)
- SNHG14 (small nucleolar RNA host gene 14)
- SNORD115-1 (small nucleolar RNA, C/D box 115-1)
- SNORD116-1 (small nucleolar RNA, C/D box 116-1)
- SNRPN (small nuclear ribonucleoprotein polypeptide N)
- SOX10 (SRY-box transcription factor 10)
- SOX9 (SRY-box transcription factor 9)
- SPIDR (scaffold protein involved in DNA repair)
- SPRY4 (sprouty RTK signaling antagonist 4)
- SRY (sex determining region Y)
- STAT1 (signal transducer and activator of transcription 1)
- TAC3 (tachykinin precursor 3)
- TACR3 (tachykinin receptor 3)
- TAF13 (TATA-box binding protein associated factor 13)
- TBC1D20 (TBC1 domain family member 20)
- TBX3 (T-box transcription factor 3)
- TGFB1 (transforming growth factor beta 1)
- TSR2 (TSR2 ribosome maturation factor)
- VAMP7 (vesicle associated membrane protein 7)
- VPS13B (vacuolar protein sorting 13 homolog B)
- WDR11 (WD repeat domain 11)
- WFS1 (wolframin ER transmembrane glycoprotein)
- WT1 (WT1 transcription factor)
- WWOX (WW domain containing oxidoreductase)
- YARS2 (tyrosyl-tRNA synthetase 2)
- ZFPM2 (zinc finger protein, FOG family member 2)
